FOXA1 (forkhead box A1)
Homo sapiens, ChEA3 tissue library, pancreas

Content: genes co-expressed with the factor in samples of this tissue

Co-expressed genes (300):
GATA4, RBM46, ISX, SBK1, AC104131.1, FIGNL2, LAMA1, MEX3A, APOE, FZD7, HEPH, ARID3A, CPXM1, CDH2, IGF2BP1, NNAT, GATA6, VWCE, ADAMTS16, PLPPR3, ARID3B, FBN3, GUCA1A, HIC2, IGDCC3,
KDM6A, PCDHB2, PCDHB5, CRISPLD1, ADAMTS7, CBX2, TMEFF1, SP8, SOX11, CLDN6, HNRNPA0, COL2A1, MDK, PCDHGB4, CD276, PMEL, ARHGAP42P2, COL26A1, CADM4, CDX2, RIMS4, FGFR2, QPRT, DIPK2A, SPMIP5,
VTN, KDM5B, LRRN1, SSC4D, SLC7A3, LLGL1, FREM2, EFNB2, DBN1, FZD2, DPY19L3, EXOC7, GPC2, ACSS3, CLIC6, SMTNL2, AMOT, LAMB1, GPRC5C, ZNF764, TSPAN6, TYRO3, FAM171A2, TAC3, EMID1,
GAL3ST3, NINL, SINHCAF, TEAD2, COL4A5, TGIF2, SOX4, HABP2, MFAP2, CGN, AMHR2, MARCKSL1, PABPC4L, CDH6, TUBB2B, MYCN, ADGRA3, RHOU, SERPINF2, NIPSNAP1, COL4A6, RCOR2, KEL, CCDC8, SCUBE3,
SEMA6A, DSC2, SLC2A3, TLCD4, FZD5, SMO, RTL9, LHFPL1, PURG, RP5-961K14.1, BCL7A, CASK, CTXN1, MACROH2A2, IGFBP2, ZNF385B, NLGN4X, CAMSAP3, GTF2IP4, KRT8P36, EFS, ATXN7L3, NREP, NPY5R, TLE1P1,
PLD3, HOXA1, DLL1, ZMYM3, PRR5-ARHGAP8, RAB11FIP4, ADGRL3, ZBTB39, GFRA1, SULT1C4, RP11-350D17.3, LIN28B, TRIM24, SSBP3, SALL4, SPRING1, CKAP4, GPRIN2, UGT3A1, ART5, BRSK1, IGLON5, DNMT3A, SOX21, CLDN19,
ANKS1A, HTR1E, VIL1, TMEM178A, ECE1, LIN28A, MVB12B, LYPD6B, IGSF3, NR2F6, PCDH15, LRIG3, GLDC, C5, NPPB, CTD-2005D20.1, SERPINF1, RAD1P2, FAM131B, ZFP36L2, ZNF703, GYG2, RNASEH1P1, ZNF532, PGM5P4,
IPO5P1, CTNND2, DCAF12L2, TNFRSF10B, ZNF48, MARCKS, RARB, TCF3, BCAM, SERINC5, ZNRF1, PBX2, HES1, MSI1, VRTN, MAF, GPC4, GLB1, OTX2, TMEM200C, FBLN1, TRPC4, ACTG1, IGDCC4, VEZT,
MEX3D, PLEKHA8, MAGED4B, NUAK1, ARHGAP42, CH17-478G19.2, ANKRD53, NMRK2, PCDHGA11, VANGL2, MMP15, CADM3, AJUBA, PDE11A, PPFIBP2, WFIKKN1, TDG, PLCG1, CTPS2, AGPAT4, PRSS35, FRAS1, PLEKHG4B, TMSB15A, PCDH19,
RP11-589F5.4, HMX1, DNAJC22, LYPD1, PARD6G, KLHL13, SMIM10L2A, MTTP, SLITRK2, LRRC4B, PLCL1, EFNB3, DDAH2, LDHB, PRTG, ELSPBP1, PGA5, NR6A1, SMIM10L2B, ARL5B, SVOPL, NRXN3, SOX2, DCAF12L1, TMEM98,
ROR2, ELAPOR2, CCDC60, GALM, TLE1, SERPINA11, KRT8, GIP, LYPD6, E2F5, SALL1, RPRM, PATZ1, EPHB4, TRAV18, GALNT16, FRZB, HSPD1P18, PXDN, ST8SIA2, FRAT1, DPP10, GLYATL1, ZNF711, HS6ST2,
SMARCD1, IGF2, SLC32A1, MEX3B, ADAMTS19, KLHDC8B, CRACD, LEFTY2, NPY1R, PRKAB2, TMTC4, LRAT, TENT5B, PCDHA10, MOXD1, THSD7B, AUTS2, SPHK2, TIA1, NXPH2, FN1, MLN, PRMT2IP, WEE1, CRABP1
